Gene set: fe65
Species: Homo sapiens
Database: Harmonizome dataset GeneRIF Biological Term Annotations
Set type: biological term
Association: gene-biological term associations from literature-supported statements describing functions of genes
Measurement: association by literature curation

Genes (21):
- APBB1 (amyloid beta precursor protein binding family B member 1)
- APLP1 (amyloid beta precursor like protein 1)
- APP (amyloid beta precursor protein)
- ATM (ATM serine/threonine kinase)
- ATR (ATR checkpoint kinase)
- BLM (BLM RecQ like helicase)
- DAB1 (DAB adaptor protein 1)
- ESR1 (estrogen receptor 1)
- HTT (huntingtin)
- KAT5 (lysine acetyltransferase 5)
- LRP1 (LDL receptor related protein 1)
- MAPK8IP1 (mitogen-activated protein kinase 8 interacting protein 1)
- NEDD4L (NEDD4 like E3 ubiquitin protein ligase)
- NEK6 (NIMA related kinase 6)
- NOTCH1 (notch receptor 1)
- RASD1 (ras related dexamethasone induced 1)
- SHC1 (SHC adaptor protein 1)
- SP1 (Sp1 transcription factor)
- STMN1 (stathmin 1)
- TP53 (tumor protein p53)
- YWHAG (tyrosine 3-monooxygenase/tryptophan 5-monooxygenase activation protein gamma)
